Organism: Mus musculus
Source: Gene Ontology annotations
Aspect: biological process
Evidence codes: IEA electronic annotation; ISO sequence orthology; ISS sequence or structural similarity

Genes annotated directly (5):
- Hsf1 (heat shock factor 1): involved in, ISO
- Slc30a10 (solute carrier family 30, member 10): involved in, IEA; ISO
- Prkcd (protein kinase C, delta): involved in, ISS; IEA; ISO
- Nfkb1 (nuclear factor of kappa light polypeptide gene enhancer in B cells 1, p105): involved in, IEA; ISO
- Rela (Rela proto-oncogene, NFKB subunit): involved in, IEA; ISO

Genes annotated directly: involved in, ISO; IEA (4):
- Map3k7 (mitogen-activated protein kinase kinase kinase 7)
- Nono (non-POU-domain-containing, octamer binding protein)
- Nfe2l2 (nuclear factor, erythroid derived 2, like 2)
- Prkd1 (protein kinase D1)

Genes annotated directly: involved in, IEA (10):
- Src (src proto-oncogene, non-receptor tyrosine kinase)
- Sirt6 (sirtuin 6)
- Nppa (natriuretic peptide type A)
- Rbfox2 (RNA binding protein, fox-1 homolog (C. elegans) 2)
- Inhba (inhibin beta-A)
- Ddr2 (discoidin domain receptor family, member 2)
- Ptpn1 (protein tyrosine phosphatase, non-receptor type 1)
- Cyba (cytochrome b-245, alpha polypeptide)
- Kdm6a (lysine (K)-specific demethylase 6A)
- Cdc6 (cell division cycle 6)

Further genes annotated to more specific terms (22):
- Mrgprh (MAS-related GPR, member H)
- Ren2 (renin 2 tandem duplication of Ren1)
- Rac1 (Rac family small GTPase 1)
- Actn2 (actinin alpha 2)
- Mas1 (MAS1 proto-oncogene, G protein-coupled receptor)
- Ahcyl1 (S-adenosylhomocysteine hydrolase-like 1)
- Ca2 (carbonic anhydrase 2)
- Slc26a6 (solute carrier family 26, member 6)
- Agtr1a (angiotensin II receptor, type 1a)
- Nr3c2 (nuclear receptor subfamily 3, group C, member 2)
- Ace (angiotensin I converting enzyme)
- Agtr1b (angiotensin II receptor, type 1b)
- Ren1 (renin 1 structural)
- Camk2a (calcium/calmodulin-dependent protein kinase II alpha)
- Fam114a1 (family with sequence similarity 114, member A1)
- Fbxw7as1 (F-box and WD-40 domain protein 7 antisense transcript 1)
- Rap1gds1 (RAP1, GTP-GDP dissociation stimulator 1)
- Agt (angiotensinogen)
- Agtr2 (angiotensin II receptor, type 2)
- Cav1 (caveolin 1, caveolae protein)
- Ang2 (angiogenin, ribonuclease A family, member 2)
- Agtrap (angiotensin II, type I receptor-associated protein)

GO term: cellular response to angiotensin
Any process that results in a change in state or activity of a cell (in terms of movement, secretion, enzyme production, gene expression, etc.) as a result of an angiotensin stimulus. Angiotensin is any of three physiologically active peptides (angiotensin II, III, or IV) processed from angiotensinogen.
Identifier: GO:1904385
Parent terms: is a cellular response to peptide hormone stimulus; is a response to angiotensin
Child terms with annotated genes: angiotensin-activated signaling pathway (23)
